Y neuron Y3
Drosophila melanogaster, Alliance of Genome Resources curated wild-type expression

Wide-field Y neuron with a mix of bleb-type and fine arborizations in the lobula plate. These show some stratification, but cover all layers to some extent. The medulla branch has a relatively wide, terminal arborization field in M8-10 with a mix of bleb-type and fine arborization. The lobula innervating branch has narrow arborizations, also of mixed type in layers 2-5 (Morante and Desplan, 2008; Fischbach and Dittrich, 1989).

Identifier: FBbt:00003914
Synonyms: Y3
Parent terms: is a Y neuron; is a optic lobe wide-field columnar neuron

Genes expressed here (3):
- ap (apterous): (adult stage, in situ reporter) PMID:18403201
- DIP-delta (Dpr-interacting protein delta): (adult stage, in situ reporter) PMID:30467080
- DIP-theta (Dpr-interacting protein theta): (adult stage, in situ reporter) PMID:30467080
